SMAD3
Homo sapiens, miEAA, TransmiR Transcription factors precursor

microRNAs (176):
hsa-let-7a-1 hsa-let-7a-2 hsa-let-7d hsa-let-7e hsa-let-7f-1 hsa-mir-100 hsa-mir-10396a hsa-mir-10526 hsa-mir-106b hsa-mir-11401 hsa-mir-1208 hsa-mir-12118 hsa-mir-12136 hsa-mir-1249 hsa-mir-125a hsa-mir-125b-1 hsa-mir-1303 hsa-mir-136 hsa-mir-139 hsa-mir-140 hsa-mir-143 hsa-mir-145 hsa-mir-151a hsa-mir-155 hsa-mir-17
hsa-mir-181a-2 hsa-mir-181b-2 hsa-mir-181c hsa-mir-181d hsa-mir-18a hsa-mir-190b hsa-mir-192 hsa-mir-19a hsa-mir-19b-1 hsa-mir-200a hsa-mir-200b hsa-mir-20a hsa-mir-21 hsa-mir-216a hsa-mir-219a-1 hsa-mir-25 hsa-mir-27a hsa-mir-30a hsa-mir-30d hsa-mir-31 hsa-mir-3115 hsa-mir-3156-1 hsa-mir-3156-2 hsa-mir-3156-3 hsa-mir-3159
hsa-mir-3164 hsa-mir-3167 hsa-mir-3176 hsa-mir-3180-1 hsa-mir-3180-2 hsa-mir-3183 hsa-mir-3193 hsa-mir-3194 hsa-mir-3196 hsa-mir-3198-2 hsa-mir-335 hsa-mir-33b hsa-mir-3614 hsa-mir-3648-2 hsa-mir-3660 hsa-mir-3680-2 hsa-mir-378h hsa-mir-3922 hsa-mir-3934 hsa-mir-3935 hsa-mir-424 hsa-mir-4260 hsa-mir-4276 hsa-mir-4282 hsa-mir-4284
hsa-mir-4290 hsa-mir-4293 hsa-mir-4296 hsa-mir-4298 hsa-mir-433 hsa-mir-4425 hsa-mir-4435-1 hsa-mir-4435-2 hsa-mir-4450 hsa-mir-4457 hsa-mir-4462 hsa-mir-4485 hsa-mir-4503 hsa-mir-4506 hsa-mir-450b hsa-mir-451a hsa-mir-455 hsa-mir-4635 hsa-mir-4645 hsa-mir-4648 hsa-mir-4691 hsa-mir-4703 hsa-mir-4723 hsa-mir-4738 hsa-mir-4743
hsa-mir-4744 hsa-mir-4755 hsa-mir-4756 hsa-mir-4758 hsa-mir-4764 hsa-mir-4800 hsa-mir-486-2 hsa-mir-494 hsa-mir-5008 hsa-mir-503 hsa-mir-5191 hsa-mir-548s hsa-mir-548z hsa-mir-554 hsa-mir-5587 hsa-mir-559 hsa-mir-5684 hsa-mir-5692b hsa-mir-5700 hsa-mir-583 hsa-mir-587 hsa-mir-589 hsa-mir-606 hsa-mir-6070 hsa-mir-6079
hsa-mir-6090 hsa-mir-6126 hsa-mir-614 hsa-mir-619 hsa-mir-620 hsa-mir-626 hsa-mir-640 hsa-mir-649 hsa-mir-6499 hsa-mir-6504 hsa-mir-6511a-1 hsa-mir-661 hsa-mir-663a hsa-mir-6730 hsa-mir-6732 hsa-mir-6762 hsa-mir-6767 hsa-mir-6770-1 hsa-mir-6773 hsa-mir-6775 hsa-mir-6777 hsa-mir-6782 hsa-mir-6809 hsa-mir-6811 hsa-mir-6814
hsa-mir-6821 hsa-mir-6823 hsa-mir-6829 hsa-mir-6835 hsa-mir-6837 hsa-mir-6843 hsa-mir-6853 hsa-mir-6860 hsa-mir-6876 hsa-mir-6883 hsa-mir-6889 hsa-mir-7106 hsa-mir-711 hsa-mir-7113 hsa-mir-7844 hsa-mir-7845 hsa-mir-7847 hsa-mir-7850 hsa-mir-7853 hsa-mir-7854 hsa-mir-885 hsa-mir-92a-1 hsa-mir-93 hsa-mir-9898 hsa-mir-9986
hsa-mir-99b
